GO term: atrioventricular node cell development
Species: Canis lupus familiaris
Database: Gene Ontology annotations
Description: The process whose specific outcome is the progression of an atrioventricular (AV) node cell over time, from its formation to the mature state.
Identifier: GO:0060928
Synonyms: AV node cell development
Parent terms: is a cardiac pacemaker cell development; part of atrioventricular node cell differentiation
Aspect: biological process
Evidence codes: IEA electronic annotation

Genes annotated directly (3):
- BMPR1A (bone morphogenetic protein receptor type 1A): involved in, IEA
- TBX5 (T-box transcription factor 5): involved in, IEA
- MAML1 (mastermind like transcriptional coactivator 1): involved in, IEA
